Organism: Homo sapiens
Source: Harmonizome dataset COMPARTMENTS Text-mining Protein Localization Evidence Scores
Set type: cellular component
Association: protein-cellular component associations from automated text-mining of biomedical literature
Measurement: association by text-mining

Genes (91):
DNAH9 DNAH5 DNAI1 DYNC1H1 DNAH12 DNAH14 DNAI2 CCDC39 DYNLT2 IGHV1-2 ODAD1 ODAD2 ODAD3 DNAH11 DNALI1 SERPINE2 CCDC40 DNAAF2 IFT46 MIA2 DGAT2L6 DNAAF19 DNAAF4 DNAH1 DNAL1
DNAAF1 DNAAF11 CFAP161 DYNC2H1 DAW1 DNAH7 DYNLT1 DYNC1I2 DNAAF5 IFT56 GSDME DLGAP4 HTR2B FOXJ1 PHF12 DRC2 ADIG SPEF2 TTLL6 IFT74 NME8 RFX3 PLCH2 MNS1 OSTC
RPGR DNAH8 ZMYND10 PLEKHB1 PRICKLE1 SPAG6 POLL WDR19 PROP1 SPAG1 TXN C1D POLB NME3 IFT172 SUFU NME4 DYNLL1 NUDC MGAM NME2 PITX2 TTL BRWD1 TNFRSF14
RFX1 CALM3 CALM2 CALM1 NEUROD1 CA2 COA8 IL13 SRRM1 TUBA1A MYO7A GLI1 LDB3 MT-ATP8 PAFAH1B1 CSN3

Gene set: axonemal dynein complex
A dynein complex found in eukaryotic cilia and flagella; the motor domain heads interact with adjacent microtubules to generate a sliding force which is converted to a bending motion. May contain two or three dynein heavy chains as well as several light chains. (Gene Ontology, GO_0005858)
